Organism: Pseudomonas aeruginosa PAO1
Source: iModulonDB, dataset precise364
Method: independent component analysis of an RNA expression compendium
Expression variance explained: 0.57%

Member genes:
- PA0715: hypothetical protein [Replication, recombination and repair]
- xisF4 (PA0716): hypothetical protein [Defense mechanisms]
- PA0826: hypothetical protein
- PA0981: hypothetical protein
- PA0984: colicin immunity protein [Function unknown]
- pyoS5 (PA0985): pyocin S5 [Function unknown]
- fppA (PA4295): Flp prepilin peptidase FppA [Post-translational modification, protein turnover,and chaperones]
- pys2 (PA1150): pyocin-S2 [Function unknown]
- imm2 (PA1151): pyocin-S2 immunity protein [Function unknown]
- PA1369: hypothetical protein
- PA1370: hypothetical protein [Function unknown]
- PA1371: hypothetical protein [Function unknown]
- PA1372: hypothetical protein [Nucleotide transport and metabolism]
- galE (PA1384): UDP-glucose 4-epimerase [Cell wall/membrane/envelope biogenesis]
- PA1385: glycosyl transferase family protein [Cell wall/membrane/envelope biogenesis]
- PA1509: hypothetical protein
- PA2036: hypothetical protein
- PA2037: hypothetical protein
- PA2222: hypothetical protein
- PA2223: hypothetical protein [Energy production and conversion]
- PA2224: hypothetical protein
- PA2225: hypothetical protein
- PA2226: hypothetical protein
- vqsM (PA2227): HTH-type transcriptional regulator VqsM [Transcription]
- PA2228: hypothetical protein [Defense mechanisms]
- PA2459: hypothetical protein
- PA2460: hypothetical protein [Intracellular trafficking, secretion, and vesicular transport]
- PA2461: hypothetical protein
- lecA (PA2570): PA-I galactophilic lectin [Function unknown]
- PA2730: hypothetical protein [Function unknown]
- wbpL (PA3145): glycosyltransferase WbpL [Cell wall/membrane/envelope biogenesis]
- wbpJ (PA3147): glycosyl transferase WbpJ [Cell wall/membrane/envelope biogenesis]
- wbpI (PA3148): UDP-2,3-diacetamido-2,3-dideoxy-D-glucuronate 2-epimeras [Cell wall/membrane/envelope biogenesis]
- wbpH (PA3149): glycosyltransferase WbpH [Cell wall/membrane/envelope biogenesis]
- wbpG (PA3150): LPS biosynthesis protein WbpG [Cell cycle control, cell division, chromosome partitioning]
- hisF2 (PA3151): imidazole glycerol phosphate synthase subunit HisF [Amino acid transport and metabolism]
- hisH2 (PA3152): imidazole glycerol phosphate synthase subunit HisH [Amino acid transport and metabolism]
- wzx (PA3153): O-antigen translocase [Function unknown]
- wzy (PA3154): B-band O-antigen polymerase
- wbpE (PA3155): UDP-2-acetamido-2-deoxy-3-oxo-D-glucuronate aminotransferase [Amino acid transport and metabolism]
- PA3157: acetyltransferase [Lipid transport and metabolism]
- wbpB (PA3158): UDP-N-acetyl-2-amino-2-deoxy-D-glucuronate oxidase [Function unknown]
- wzz (PA3160): O-antigen chain length regulator [Cell wall/membrane/envelope biogenesis]
- PA3291: hypothetical protein [Function unknown]
- PA3292: hypothetical protein [Function unknown]
- PA3488: hypothetical protein [Function unknown]
- PA3835: hypothetical protein
- PA3865a: hypothetical protein
- PA3866: pyocin protein [Function unknown]
- PA4674: hypothetical protein [Transcription]
- PA5087: hypothetical protein [Function unknown]
- PA5088: hypothetical protein [Function unknown]
- PA5264: hypothetical protein

iModulon: PA1226 iModulon
Regulator: PA1226
Function: Lipopolysaccharide synthesis
Category: Structural Components
Overlap with the known regulon: precision 6%, recall 10%
